# ectodermal dysplasia and immunodeficiency 1

Organism: Xenopus laevis
Source: Alliance of Genome Resources disease annotations
Evidence codes: IEA electronic annotation

An ectodermal dysplasia and immunodeficiency that is characterized by onset of recurrent severe infections due to immunodeficiency in early infancy or in the first years of life and that has material basis in hemizygous mutation in the IKK-gamma gene (IKBKG) on chromosome Xq28.

Associated genes (1):
- ikbkg.L (inhibitor of nuclear factor kappa B kinase subunit gamma L homeolog): implicated via orthology, IEA based on IKBKG (Hsa)

Identifier: DOID:0081078
Synonyms: anhidrotic ectodermal dysplasia with immunodeficiency, osteopetrosis, and lymphedema; EDAID1; OLEDAID; XHM-ED; X-linked hyper-IgM immunodeficiency with hypohidrotic ectodermal dysplasia
Parent terms: is a CD40 ligand deficiency; is a ectodermal dysplasia and immune deficiency; is a osteopetrosis; is a lymphedema
